GO term: endosome to plasma membrane protein transport
Species: Homo sapiens
Database: Gene Ontology annotations
Description: The directed movement of proteins from the endosome to the plasma membrane in transport vesicles.
Identifier: GO:0099638
Parent terms: is a intracellular protein transport; is a endocytic recycling; is a establishment of protein localization to plasma membrane; is a protein localization to plasma membrane
Child terms with annotated genes: neurotransmitter receptor transport, endosome to plasma membrane (8)
Aspect: biological process
Evidence codes: IBA biological aspect of ancestor; IDA direct assay; IEA electronic annotation; IMP mutant phenotype; ISS sequence or structural similarity

Genes annotated directly (6):
- ATP6AP1 (ATPase H+ transporting accessory protein 1): involved in, ISS (happens during ruffle organization); IEA
- VPS35 (VPS35 retromer complex component): involved in, IBA
- RAB7A (RAB7A, member RAS oncogene family): involved in, IMP PMID:33147445
- SORL1 (sortilin related receptor 1): involved in, IEA
- SNAP23 (synaptosome associated protein 23): involved in, IDA PMID:30811271
- TRARG1 (trafficking regulator of GLUT4 (SLC2A4) 1 (gene/pseudogene)): involved in, ISS; IBA; IEA

Further genes annotated to more specific terms (7):
GRIP1, GRIP2, LRRC7, NSG1, RAB11A, RAB8A, SCRIB
